SPRED2 (Homo sapiens): relations recorded in MSigDB transcription factor motif sets

SPRED2 has its expression controlled by ATF1; CREB1; E2F1; ELF1; ELF2; ELK1; ETS1; GATA3; GTF2A1; GTF2A2; MAZ; SP1; SPI1; TCF3; ZBTB18.